Organism: Homo sapiens
Source: Enrichr library Rummagene signatures
Set type: gene sets mined from supplementary tables of open-access papers
Resource: https://rummagene.com/

Labelled down (599):
UBAP1L, OBSCN, APOBEC2, GUCY1A2, TNFSF4, SEMA7A, SVIP, MEI1, KIF21A, ZNF106, ANXA13, WSCD1, PROM1, RAB6B, SESN3, SLC7A7, AQP6, CYTL1, PRDM9, PRKCB, HJURP, SLC16A10, ADAMTS2, GDPD5, CLCN5,
IGFBPL1, LMTK1, JPH4, PLEKHA7, GGT1, KCNK5, ITGA7, TKTL1, IL11RA, NAT8, PLTP, TMEM176B, PARP9, FAM174B, SIRPA, SEC14L5, RND3, AVL9, MAL, RASGRP3, KRT23, C1S, DMXL2, SSX5, CDHR5,
CA8, IGFBP2, ZFYVE26, PKD1L1, MYLK, DNASE2B, KCNJ13, LIN7A, SLC19A3, MYRIP, SAMD9L, MKI67, RPS6KA2, KIF21B, ABCE1, TRAK2, EML4, PC, OTUB2, SLC11A2, FGD6, CDH15, ANLN, PSG1, CDK15,
CTHRC1, ITGAX, MDGA1, SCN8A, PURB, MCTP1, GGTLC1, ALDH1B1, PCSK9, FAM151B, CPLX1, HES6, SNAP25, PSG3, ITGB3, HES1, SERPINA5, TFF3, SPACA3, SLC17A7, SAPCD2, MORC1, OAS1, PRODH, SELL,
GRK3, SSX4, DYNLT4, FSTL1, ENTHD1, TDRD3, ARSI, STRADB, HSPA12A, RAB27A, SLC35D1, ARG2, MFAP2, DIPK1A, ZDHHC11B, CNTNAP3, AURKB, PPEF1, CDH23, RHEBL1, SLC24A4, TSBP1, GBA1, TRIM14, LAMC3,
GLIPR2, SNCB, AQP11, ANGPTL2, IFIT1, PFKFB4, CLSPN, KIF15, CDH1, SEMA5A, FCGR2C, SNTG1, ACER2, AQP2, OR7C1, EPSTI1, ANKRD46, IGF2R, KRT79, PIK3R3, CEACAM5, SGCA, MAST1, PSAT1, CBR3,
ALDH1L2, TMEM59L, ABCB5, RORB, RNF213, ARHGAP28, CDH8, MLEC, CXCL3, SERPINA1, EGR2, PKLR, NRG3, PHTF2, BIRC7, ARHGAP31, GNPDA1, RBM20, USP18, CNTNAP1, ATP6V0D2, BCL2A1, ADD2, TSPO2, PMEL,
PSG6, MYO5B, NCCRP1, CUBN, GRB14, PNPLA3, PDIA4, SLC1A1, CLN6, GRPR, MS4A7, FYCO1, UGCG, ZNF366, NRROS, GGTLC3, USP41P, SLC38A7, ACP3, GJB1, TNFSF15, GGT2P, FYB1, KIAA0319, SLC30A10,
COL6A3, PLSCR1, ANKRD34B, IL1RAP, FCGR2B, PAPLN, FAS, ST8SIA4, CILP2, RPS6KA5, GPC6, SSX2, SLC18B1, RAB3C, HELZ2, GZMB, RASSF3, CHRNA3, NYNRIN, MYH10, HBB, OPRD1, ACVR1C, ASAH1, PSG8,
SPTBN5, AMDHD2, CAMKK1, APOLD1, ALDH1A1, CHST11, CASQ2, CCND1, FSTL4, ARPP21, EPHA2, TTYH2, TTPA, AIM2, MID1, EVI2B, IFI44, CDC42EP3, MNMIP1, MMP8, GZMH, ST8SIA1, KDM1B, ARID3B, RASGRF1,
NABP1, KNL1, OR7C2, LRRN4CL, DAAM1, ENO2, TM7SF2, SHROOM3, GGT3P, NAT8B, BNC2, ZDHHC7, PER3, IGSF11, TSPAN1, TRPM6, IL12A, PLCL1, SH2B3, FBLN2, CFAP61, CD4, HTR2B, SLC16A7, SH3BGRL2,
SCARB1, SULT1C2, PSG9, CXCL1, SH3TC1, TGFBR3, DAPK1, ADCY1, TG, APOE, DISP2, CNTNAP3B, FCGR2A, CENPI, RIPK4, MFAP5, CHGA, SACK1D, SSX2B, PLK3, EFCC1, SCUBE3, RAB38, MTUS1, SSX3,
SCD, TMEM130, FXYD6, MX2, CDCA2, CEACAM6, ACSL5, HOGA1, PARP10, CYP2S1, DENND2D, GEM, CLU, ISG15, NPL, PMAIP1, RNF122, GPR19, PRKCE, GCNT3, SLC25A48, SLC5A4, SLC19A2, SCN4B, ZDHHC11,
KLHL41, STARD8, IRF7, TSPAN15, ZFYVE16, ZC3H11A, SPTA1, NCKAP5, DISC1, GRAP2, SP140, RAB11FIP4, NUP210, RCAN2, TMC8, SLAMF1, SLC2A14, SELPLG, OAS2, PMP2, FRMD4B, HBD, PENK, TDRD7, SPP1,
CPXM1, HEY1, CEACAM7, CHAC1, GLMP, RIGI, KPNB1, ADAM11, TGM2, GLI1, RGS1, CACNA1D, POLQ, CTSV, DKK2, TMCC3, ENPP1, PIK3AP1, LHFPL3, STAT1, ACTN2, IFIT3, TSPAN10, CTSL, NAT2,
CTH, SIRPG, EPHX1, TEX15, EMID1, CGNL1, NINJ2, PDE3B, ITK, DCUN1D3, CPA2, MLANA, DCSTAMP, PSG4, IL16, IQGAP3, HTR3B, CHRNA1, GPR65, KIF4B, EEIG1, ERC2, MARCHF3, CDC25A, ASB9,
IGF2BP3, AKAP12, ABCC5, PPP1R14C, KCNAB1, TENT5C, CACNA1E, AMZ1, CALCR, DHX58, PGBD5, AS3MT, COL17A1, HYOU1, IFIT2, CDK2, TXNDC12, RTTN, HECW2, CKMT2, GHR, RANBP10, GGTLC2, SSX8P, CENPF,
GIMAP5, SLC4A4, KCNN2, CYFIP2, TAGAP, HSD17B6, KIRREL2, MCOLN1, TRPM1, CNTNAP3C, MINDY2, CEACAM1, PEAK1, UNC5CL, SLC45A2, CIT, CD163, LRRC8B, FBXO10, SOSTDC1, EVI2A, HES2, SLC7A2, CCR10, SLC17A6,
LPAR6, SSX1, CMKLR2, UPP1, RTN4R, TTC39B, PRDM7, PAG1, LAMA1, LCP2, SIPA1L2, WARS1, LRRC4, CDH5, CD274, MMP9, CARMIL3, KIAA1210, IFIT1B, SLAMF9, BCAN, SP140L, ATP10A, HPS4, PYHIN1,
SREBF2, GALNT3, SLC2A3, IGSF8, TTC39A, NSG1, BBS5, USP51, BUB1, NEMP1, VSNL1, ADHFE1, NAT1, MCAM, B3GLCT, MUC5B, VAV3, MX1, PIK3IP1, ABCA12, PPP1R14A, PARM1, NYAP1, MET, HPGD,
IQGAP2, MME, TRERF1, MTHFR, STK32A, DPYSL3, STOM, STT3B, SP110, HSPA4L, PSG7, ARHGDIB, RGS12, SSX6P, SULF2, GPR85, TLR4, DHRS2, PTBP3, SEMA6D, RRM2, TMEM204, NAP1L5, GDF15, CXCL10,
COL25A1, SLC37A3, PLXNC1, LDB3, DDX60, CSMD1, PPFIBP2, CKAP2L, KIF4A, TUBB4A, ASRGL1, PLCE1, GADL1, CTSK, TPPP, HKDC1, TNFAIP6, MNDA, ESRP1, PREX1, SSX4B, SGSM2, NRP2, STARD5, FES,
EPHA5, IL33, SIRPB1, MBL2, ARHGEF39, PKD1L2, RASL11B, ANK2, ZC3H11B, TEX30, SPAG5, BTK, PLA1A, SOX2, ZPLD1, PCBP4, ITGBL1, HELB, TLN2, ALK, FLACC1, DEPDC1B, ZNF703, SEMA3A, GPR146,
TENM2, SSX7, METTL9, HMMR, SYNPO2, SLC4A10, ANKUB1, NCALD, SSX9P, FNIP2, ST6GALNAC3, FXYD6P3, MBP, DCT, CDK5R1, CXCL2, P2RY1, ENDOU, OAS3, FAT2, LY96, SLC24A5, IP6K3, KLK4

Gene set: PMC4595011-pgen.1005555.s003.xlsx-MITF DOWN-regulated-Ensembl Gene Id
Study: PMC4595011
